Organism: Mus musculus
Source: Enrichr library TargetScan microRNA 2017
Set type: predicted targets of a microRNA
Resource: http://www.targetscan.org/

Genes (1615):
2900026A02Rik, Aacs, Aak1, Aard, Dcc, Abi1, Ablim2, Acad10, Ace2, Acod1, Acot11, Acot9, Acsbg1, Acsl6, Acss1, Actn1, Actn3, Acvrl1, Adam11, Adamts2, Adarb1, Adat2, Adcy1, Adcy6, Adcy9,
Adcyap1, Adgra2, Adgrb2, Adgrd1, Adgrg1, Adipor2, Adprhl1, Adrb1, Adtrp, Aen, Aff1, Aff2, Agap2, Agap3, Agbl4, Agfg1, Agpat3, Agrn, Airim, Ak2, Akt1s1, Akt2, Alg10, Ambra1, Amdhd1,
Amer1, Amer2, Amotl1, Ampd2, Amph, Angptl4, Ankrd10, Ankrd12, Ankrd13a, Ankrd13b, Ankrd50, Ankrd52, Ano3, Antxr2, Anxa11, Ap5z1, Apbb2, APCDD1L, Apod, Apold1, Appbp2, Aqp7, Aqp8, Aqr, Arf6,
Arfgef2, Arhgap23, Arhgap27, Arhgap32, Arhgap33, Arhgap6, Arhgef10l, Arhgef12, Arhgef18, Arhgef2, Arhgef37, Arhgef39, Arid3b, Arid4a, Arih2, Ark2c, ARL17A, Arl2bp, Arl3, Arl6ip1, Armc1, Armcx3, Arnt, Arnt2, Arrb1,
Arsa, Arvcf, Asap2, Asf1b, Asic1, Asxl1, Atad3a, ATAD3B, Atf6b, Atg12, Atg16l1, Atmin, Atn1, ATP11AUN, Atp2a3, Atp2b1, Atp8b4, Atrnl1, Atxn1, Atxn7, Atxn7l1, Atxn7l3, Aup1, Auts2, Axdnd1,
B3galt5, B4galt2, B4galt3, B9d2, Bace1, Bag3, BAGE2, BAGE3, Bahcc1, Bahd1, Basp1, Bcam, Bcas1, Bcat1, Bccip, Bckdk, Bcl3, Bcorl1, Bean1, Bhlhb9, Bhlhe40, Bhlhe41, Bicd2, Bicdl2, Bicral,
Bivm, Blcap, Bltp3a, Bmf, Bmp2, Bmp6, Bmpr1b, Bnip2, Borcs6, Brsk1, Brwd1, Bspry, Bst2, Bysl, C10ORF10, C11ORF87, C11ORF95, C15ORF41, C16ORF82, C17ORF107, C18ORF25, C1ORF115, C1ORF116, C1ORF174, C1ORF21,
C1ql1, C1qtnf3, C1QTNF8, C1rl, C20ORF194, C2cd2l, C2cd4c, C2cd5, C2ORF72, C3ORF20, C5ORF30, C5ORF38, C6ORF106, C6ORF223, C8ORF34, C8ORF82, C9ORF47, Ca12, Ca5a, Cacna1e, Cacna1g, Cacna2d2, Cacnb1, Cacng2, Cacng7,
Cadm3, Cadm4, Cadps, Caln1, Calu, Camk1d, Camk1g, Camk2b, Camk2n1, Camkk1, Camkk2, Capn12, Capn15, Capn3, Cask, Caskin1, Casp2, Casq2, Cav2, Cavin1, Cavin2, Cbx2, Cbx6, Cc2d1b, CCDC140,
Ccdc184, Ccdc191, Ccdc28b, Ccdc77, Ccdc85c, Ccdc93, Ccl22, Ccn2, Ccnd2, Ccnk, Ccr7, Ccrl2, Ccser2, Cd2bp2, Cd300lg, Cd47, Cd5, Cdc25a, Cdc25b, Cdh6, Cdk1, Cdk17, Cdk2, Cdk3, Cdk5r2,
Cdk6, Cds2, Cebpa, Celf1, Celsr2, Celsr3, Cenpo, Cep120, Cep350, Cep63, Cerk, Cfap263, Chd2, Chd5, Chmp7, Chrm1, Chst11, CHST6, Cibar1, Cic, Cilp2, Cisd3, Ckap4, Clca1, Clcn5,
Cldn1, Cldn18, Cldn5, Cldn8, Clec16a, Clk2, Clmn, Cln5, Cln6, Cluh, Clvs1, Clybl, Cngb1, Cnih2, Cnn1, Cnnm4, Cnot3, Cnot6, Cnppd1, Coa7, Cog3, Col11a2, Col13a1, Col1a1, Col5a1,
Col5a3, Colec12, Cops7b, Corin, Coro6, Cpeb1, Cplx2, Cpm, Cpxm2, Crk, Crtc1, Cry2, Csf3, Csmd1, Csmd2, Csnk1g2, Csrnp3, Cst7, Cst9, Ctdsp1, Ctdspl, Ctif, Ctxn1, Ctxn3, Cuedc1,
Cul3, Cux1, Cx3cl1, Cxcl12, CXORF40A, CXORF56, Cyb561d1, Cyb5r3, Cybrd1, Cyld, Cyp19a1, Cyp1a1, Cyp1b1, Cyp26b1, Cyp2u1, CYP4F8, Cyth1, D130043K22Rik, D630045J12Rik, Daam2, Dab2ip, Dapk1, Dbndd1, Dcaf10, Dclk1,
Dclk2, Dcp2, Dcstamp, Dctn1, Ddah1, Ddhd2, Ddost, Ddr1, Ddx28, Ddx54, Dele1, Det1, Dexi, Dhcr24, Dhcr7, Dhodh, Dhrs4, DHRS4L1, DHRS4L2, Dhx58, Diaph1, Disc1, Dkk2, Dlc1, Dlg2,
Dlg4, Dlg5, Dlgap2, Dlgap4, Dll4, Dmtn, Dnai2, Dnajb12, Dnajb8, Dnajc11, Dnajc27, Dnajc7, Dnal1, Dnm2, Dnmt3a, Dok7, Dpf1, Dpy19l3, Drp2, Dpysl5, Dscam, Dtd1, Dtna, Dusp3, Dusp7,
Dusp9, Dvl3, Dyrk1b, E2f1, E2f2, Ebf1, Ebpl, Eef2kmt, Eepd1, Efhd2, Efnb2, Efnb3, Egln3, Ehbp1, Ehd4, Ei24, Eif4ebp2, Eif4g1, Elavl3, Elfn2, Elmo2, Elmod3, Emx1, Enah, Endod1,
Engase, Entpd3, Entrep2, Entrep3, Epb41l1, Nbl1, Epha2, Epha3, Ephb2, Ephb4, Epm2a, Epn3, Epop, Eps8l2, Epo, Erap1, Ergic1, Ern2, Esr1, Esrra, Erf, Etnk2, Etv1, Exoc7, Eya1, F12,
F2rl3, Faap100, Fads6, Faim2, Fam117a, Fam131a, Fam13b, Fam177a, Fam181a, Fam216b, Fam219a, Fam222b, Fam241b, Fam43a, Fam53b, Fam78a, Far1, Farp1, Farsa, Faxc, Fbln1, Fbln2, Fbln5, Fbxl18, Fbxl19,
Fbxl7, Fbxo10, Fbxo21, Fbxo28, Fbxo41, Fbxo46, Fbxw4, Fchsd1, Ffar4, Fga, Fgd2, Fgf3, Fgfr3, Fgl2, Fhdc1, Fhip2a, Fhip2b, Fibcd1, Fignl2, Fkbp10, Flad1, Flt1, Flvcr2, Fmn1, Fndc4,
Fndc5, Fosb, Fosl2, Foxc1, Foxi2, Foxj1, Foxj2, Foxk1, Foxk2, Foxn1, Foxn2, Foxn3, Foxp1, Foxp3, Foxp4, Foxred2, Fry, Fryl, Fscn1, Fstl3, Furin, Fut4, Fut9, Fzd10, Fzd5,
Fzd9, Gab2, GAB4, Gabra4, Gabrg2, Gas7, Gata2, Gatad2b, Gbx2, Gcnt3, Gde1, Gdf11, Gdf6, Gdpd1, Get3, Gfod2, Ggact, Ggcx, Ghr, Gid4, Gimap1, Gja3, Glis2, Gltp, Glul,
Gmeb2, Gnai2, Gnao1, Gnrhr, Gosr1, Gosr2, Gp5, Gpat4, Gpc1, Gpc2, Gpd1l, Gpr137c, Gpr156, Gpr17, Gpr173, Gpr26, Gpr3, Gpr37l1, Gprc5b, Gramd1a, Gramd1c, Gramd4, Grap2, Grhl2, Gria1,
Grid2ip, Grik3, Grin2a, Grin2d, Grk3, Gse1, Gsk3a, Gsk3b, Gtpbp1, Gucy1a1, Habp2, Hace1, Haus6, Hbp1, Hcn1, Hcn3, Hcn4, Hdac11, Hdhd5, Hdlbp, Hectd3, Heg1, Helz, Helz2, Hephl1,
Hes2, Hexim1, Hfe, Hhat, Hhex, Hhipl1, Hif1an, Hip1, Hipk2, Hira, Hltf, Hmga2, Hmgb3, Hmgn3, Hnf4a, Hnrnpa0, Hnrnpab, Hnrnpul2, Homer1, Hopx, Hoxa11, Hoxb13, Hoxc11, Hoxd10, Hpse2,
Hsdl1, Hspa12a, Hspa12b, Hspa4l, Htr2a, Htt, Hunk, Hycc1, Icam4, Icmt, Icosl, Ier5l, Ift20, Igdcc3, Igf1, Igf1r, Igf2, Igf2bp1, Igfbp4, Igfbp5, Igfbp6, Iglon5, Igsf9b, Ikzf3, Ikzf4,
Il10rb, Il11, Il17rd, Il18r1, Il20ra, Il24, Il31ra, Il36rn, Il6ra, Il6st, Ildr2, Impdh1, Impg1, Inka2, Ino80d, Inpp5b, Insig1, Ipcef1, Ipmk, Ipo7, Ipo8, Iqce, Irag1, Irf1, Itga1,
Itga11, Itga3, Itga5, Itga7, Itgb8, Itpr2, Jade2, Jmjd8, Jmy, Josd1, Jph2, Jph3, Jrk, Junb, Kank2, Kat2a, Katnal1, Kcmf1, Kcna1, Kcna7, Kcnc1, Kcne1, Kcne4, Kcnh1, Kcnh2,
Kcnh3, Kcnip2, Kcnip3, Kcnj11, Kcnj12, Kcnj9, Kcnk2, Kcnmb3, Kcnn1, Kcnn3, Kctd15, Kctd2, Kdm2b, Kdm6b, Khnyn, KIAA0040, KIAA1147, KIAA1324, Kif12, Kif26a, Kif3c, Kif6, Kifc2, Klc2, Klf16,
Klf6, Klf9, Klhdc10, Klhl12, Klhl18, Klhl21, Kmt2c, Kmt5c, Kpna4, Krt35, Krt74, Krt77, Krt81, Krt85, Ksr2, Kti12, Lancl1, Lasp1, Ldaf1, Ldb1, Ldb3, Ldlrad2, Ldlrap1, Lep, Lgi4,
Lgsn, Lhfpl2, Lhfpl3, Lif, Lim2, Limch1, Limk2, Lingo1, Lman1, Lmbr1l, Lmcd1, Lmln, Lmna, Lmo3, Lmtk2, Lmtk3, Lmx1a, Lonrf1, Lpcat1, Lpgat1, Lpin2, Lpp, Lratd1, Lrch1, Lrfn3,
Lrp1, Lrrc14, Lrrc4, Lrrc46, Lrrc4b, Lrrc56, Lrrc61, Lrsam1, Lsmem2, Luc7l, Luc7l2, Lum, Lyplal1, Lztr1, Lzts2, M1ap, Macc1, Maml3, Man2a2, Maneal, Map2k6, Map3k14, Map3k21, Map4, Map4k2,
Map7d1, Map7d2, Mapk12, Mapk4, Mapk8ip3, Mapk9, Mapkapk2, Mapre2, Ebf3, Marchf5, Marchf8, Marf1, Mark2, Matcap1, Matn4, Maz, Mbd6, Mbnl3, Mboat2, Mboat7, Mbtd1, Mcf2l, Mcur1, Mdga1, Meak7,
Mecp2, Med19, Med22, Med23, Med29, Mef2a, Megf11, Mettl16, Mettl8, Mex3d, Mfap2, Mfap3l, Mfhas1, Mfsd6, Mib1, Micos10, Mid1ip1, Mid2, Midn, Minar1, Misp, Mkrn1, Mkrn2, Mllt6, Mme,
Mmp15, Mmp25, Mnt, Mobp, Mgat1, Pfn2, Mpz, Mr1, Mras, Mrc2, Mre11a, Mrm1, Mrpl2, Mrpl30, Mrpl35, Mrps27, Msi1, Msn, Msx1, Mtf1, Mthfr, Mtmr10, Mtmr12, Mtmr3, Mtus1,
Mtus2, Muc15, Mul1, Mxd3, Myb, Mycl, Mycn, Myct1, Myd88, Myl10, Myl6b, Myo10, Myo5a, Myoc, Myog, Myom3, Myrf, Myrip, Myt1l, Naa38, Nacc1, Nacc2, Nagpa, Nalf2, NAT16,
Nat9, Nbr1, Ncmap, Ncoa3, Ncoa5, Ndel1, Ndfip1, Ndrg4, Ndst1, Necab1, Nectin4, Nell2, Nf2, Nfasc, Nfia, Nfya, Ngfr, Nhlh1, Nhsl1, Nicn1, Ninl, Nkain1, Nkd1, Nkd2, Nkiras2,
Nkpd1, Nktr, Nkx2-5, Nlgn2, Nlrc5, Nlrp2, Nmnat2, Nmt2, Arc, Nos1ap, Notch1, Notch3, Nova2, Npas2, Npr3, Nr2e3, Nr2f2, Nr3c2, Nr4a2, Nr5a1, Nrbp1, Nrcam, Nrg2, Nrgn, Nsd1,
Nsmf, Nt5dc3, Ntng2, Ntrk2, Nudt18, Numa1, Nus1, Nxf1, Nxpe3, Nxph3, Nxph4, Oaf, Oas2, Olig3, Ophn1, Or2h1, Ormdl2, Ormdl3, Osbpl11, Osbpl1a, Osbpl6, Osgin1, Otub1, Otud4, Oxct1,
P3h4, Pacs2, Pan3, Pank1, Pappa, Pappa2, Parm1, Parp1, Parva, Pax2, Pax7, Pbrm1, Pcbp3, Pcbp4, Pcdh1, Pcdh15, Pcdh7, Pcdhb16, Pcp4l1, Pcsk2, Pcsk6, Pcsk9, Pdcd1lg2, Pde10a, Pde11a,
Pde2a, Pde4a, Pde6a, Pde6d, Pde7b, Pdlim4, Pdpk1, Pdpr, Pdxdc1, Pdxp, Peds1, Peli2, Per1, Perp, Pet117, Pex16, Pfkfb2, Pfkfb4, Pgam1, Pgap1, Pgap6, Pgbd5, Pgc, Pgpep1, Phex,
Phf12, Phf13, Phf21a, Phka1, Phlda1, Phldb1, Phldb3, Phox2b, Pi4k2a, Pick1, Pigm, Pigq, Pik3c2b, Pik3ip1, Pitpnm3, Pknox1, Pla2g5, Pla2r1, Plat, Plekhg5, Plekhn1, Plekho1, Plk3, Plod1, Plp1,
Plpp6, Plppr2, Plxdc1, Plxna1, Plxna3, Plxna4, Plxnd1, Pmaip1, Pmepa1, Pmm1, Pnma3, Pnma8b, Pnpo, Podxl, Pold3, Polr1g, Polr3b, Pom121, POM121C, Pomt2, Pop4, Pou2f2, Pou4f1, Ppargc1a, Ppargc1b,
Ppfia3, Ppfia4, Ppm1a, Ppm1g, Ppm1h, Ppp1r12a, Ppp1r1b, Ppp1r3d, Ppp1r9a, Ppp2r1a, Ppp2r5b, Ppp2r5c, Ppp5c, Prdm11, Prdm16, Prelp, Prep, Prkd1, Prkn, Prmt1, Prmt6, Prnd, Procr, Prr19, PRR34,
Prr5l, Prrt1, Cap1, Prxl2b, Psd, Psd2, Psme4, Psmg1, Ptar1, Ptdss2, Ptger3, Ptgir, Ptgr3, Ptpdc1, Ptpn14, Ptpn20, Ptpn3, Ptprf, Ptprs, Ptpru, Rab11a, Rab11fip4, Rab11fip5, Rab35, Rab37,
Rab39b, Rab3ip, Rab5a, Rab5c, Rae1, Raf1, Rai1, Rala, Ralb, Ralgapa2, Ralgps1, Rap1gap, Rap1gap2, Rasal1, Rasd2, Rasl10b, Rbfox1, Rbfox2, Rbfox3, Rbm12, Rbm27, Rbm33, Rbms3, Rbpms, Rc3h2,
Rcbtb1, Recql5, Reep2, Rere, Rftn2, Rgmb, Rgs14, Rgs3, Rgs6, Rhcg, Rhpn1, Rimkla, Rims3, Riox2, Rnase13, Rnaseh2c, Rnd1, Rnf112, Rnf167, Rnf182, Rnf220, Rnf222, Rnf38, Rnf43, Rnf44,
Rnpepl1, Rora, Rpl22, Rrp36, Rtl5, Rtn4, Rtn4rl1, Rubcn, Runx2, Runx3, Rxra, Rxrb, Cabp1, S100z, S1pr2, Sack1c, Sack1h, Samd10, Samd8, Samhd1, Sanbr, Sap30l, Sapcd1, Sapcd2, Saraf,
Sart3, Saxo6, Scamp5, Scarf2, Scml4, Scn1a, Scn1b, Scn2b, Scn4b, Scn5a, Scnn1b, Scrn1, Scrt1, Scrt2, Sdc2, Sdc4, Sec61a1, Seh1l, Sema4a, Sema7a, Septin9, Serf2, SERPINA1, Sesn2, Setd1a,
Setd1b, Sez6l2, Sfn, Sfxn3, Sfxn5, Sgcb, Sgsm1, Sh2b3, Sh2d1a, Sh3bp2, Sh3bp4, Sh3bp5, Sh3d19, Sh3gl2, Sh3pxd2a, Sh3pxd2b, Sh3tc2, Shank1, Shank3, Shc3, Shc4, Shf, Shisa4, Shisa6, Shkbp1,
Shroom4, Sigmar1, Sik1, Sik3, Sin3a, Sipa1l3, Sirt2, Slc11a1, Slc12a1, Slc13a3, Slc16a2, Slc17a8, Slc22a23, Slc22a3, Slc23a1, Slc24a3, Slc24a4, Slc25a15, Gda, Slc25a23, Slc25a26, Slc25a27, Slc25a30, Slc25a48, Slc26a1,
Slc29a3, Slc29a4, Slc30a7, Slc35c1, Slc35d1, Slc36a2, Slc37a4, Slc39a11, Slc46a1, Slc48a1, Slc4a2, Slc4a4, Slc4a8, Slc5a6, Slc66a1, Slc6a13, Slc6a2, Slc6a7, Slc7a14, Slc7a1, Slc7a6, Slc7a8, Lat2, Slc8a3, Slc9a1, Slc9a5,
Slc9a9, Slit1, Smarce1, Smc1a, Smim12, Smyd5, Snd1, Snph, Sntb1, Snx21, Snx22, Snx27, Snx30, Soat2, Sobp, Sorbs1, Sorbs2, Sorcs2, Sort1, Sox1, Sox12, Sox13, Sox21, Sox5, Sox6,
Sp6, Spag11a, Spag11b, Spata6, Speg, Spg7, Spock2, Spop, Spred1, Spry3, Spry4, Spryd3, Src, Srcap, Srcin1, Srprb, Srrm1, Ssbp4, Ssc4d, Ssh3, Sspn, St14, St7l, St8sia1, St8sia2,
Stab1, Stac, Stard10, Stard3, Stat1, Stat6, Stau2, Steap3, Stimate, Stk35, Stk38, Stum, Stx17, Stx1a, Stx3, Stx5a, Stx6, Stxbp3, Sufu, Sulf1, Sult4a1, Susd3, Svep1, Swi5, Syngap1,
Syngr1, Synpo, Synpo2, Syp, Sypl2, Syt11, Syt16, Syt2, Syt9, Tacc1, Tada2b, Taf15, Taf4, Tafa2, Tamalin, Tanc2, Tbc1d22a, Tbc1d2b, Tbkbp1, Tbl1xr1, Tbrg1, Tbx15, Tbx2, Tbx3, Tcf15,
Tcf21, Ten1, Tenm2, Tesk2, Tet3, Tex19.1, Tex261, Tfap2a, Tfap4, Tfcp2l1, Tgfbr1, Tgfbr2, Thnsl2, Thrap3, Thsd4, Tigd5, Timmdc1, Timp2, Timp3, Tk2, Tll2, Tln2, Tlx2, Tlx3, Tm2d3,
Tm9sf3, Tmcc3, TMEM105, Tmem106c, Tmem119, Tmem120b, Tmem130, Tmem132e, TMEM14B, Tmem14c, Tmem164, Tmem170, Tmem170b, Tmem181a, Tmem184a, Tmem201, Tmem215, Tmem220, Tmem242, Tmem243, Tmem250, Tmem38a, Tmem53, Tmem63a, Tmem63b,
Tmem79, Tmem91, Tmod1, Tmtc1, Tnfaip1, Tnfrsf12a, Tnfrsf19, Tnfrsf1b, Tnfsf11, Tnni1, Tnrc18, Tnrc6a, Tnrc6b, Tns3, Tomm40, Tor1aip2, Lcp1, Tox4, Tpm2, Tpm3, Tpp2, Tppp, Trak2, Trank1, Trarg1, Trerf1,
Trim2, Trim56, Trim63, Trim66, Trmt9b, Trub1, Tsc1, Tsga13, Tshz1, Tshz2, Tspan1, Tspan11, Tspan18, Tspan4, Tspan9, Tspoap1, Tspyl4, Ttbk1, Ttc28, Ttc5, Ttc7, Ttc9, Ttyh1, Tubb6, Txndc17,
U2af2, Ubald2, Ube2g2, Ube2l6, Ube2s, Ubiad1, Ubxn4, Uchl1, Uck1, Uck2, Ucp3, Uhmk1, Unc119b, Unc13d, Unc5cl, Unc93b1, Ung, Uqcrb, Urm1, Usf1, Usp7, Usp8, Utp25, Utrn, Vamp1,
Vamp4, Vangl2, Vapb, Vcp, Vdr, Vegfa, Vezf1, Vnn1, Vopp1, Vps26c, Vps37a, Vsir, Wasf2, Wbp2, Wdfy1, Wdr26, Wdr7, Wdr91, Wdtc1, Wfikkn2, Wipi2, Wnk1, Wnk3, Wnt6, Wsb1,
Wscd2, Wtip, Wwc2, Xbp1, Xpnpep3, Xrra1, Yaf2, Yipf6, Ykt6, Yod1, Ywhag, Zbtb16, Zbtb37, Zbtb39, Zbtb4, Zbtb40, Zbtb47, Zc3h6, Zc3h7b, Zcchc14, Zdhhc14, Zdhhc21, Zdhhc22, Zdhhc24, Zdhhc8,
Zfand3, Zfhx3, Zfp106, Zfp219, Zfp322a, Zfp335, Zfp365, Zfp36l1, Zfp36l2, Zfp385a, Zfp513, Zfp516, Zfp553, Zfp568, Zfp618, Zfp641, Zfp691, Zfp704, Zfp740, Zfp787, Zfp865, Zfp90, Zfyve9, Zhx3, Zmiz2,
ZNF197, ZNF236, ZNF358, ZNF362, ZNF384, ZNF444, ZNF777, ZNF831, Znrf3, Sp2, Zscan2, Zxdb

Set: mmu-miR-3072
